Set: hydrometra
Species: Mus musculus (genes given as human orthologs)
Database: Harmonizome dataset IMPC Knockout Mouse Phenotypes
Description: an accumulation in the uterine lumen of normal secretions that ordinarily drain from the body but are retained when the cervix or vagina is significantly or completely closed (Mammalian Phenotype Ontology, MP_0009709)
Set type: phenotype
Association: gene-phenotype associations from phenotyping studies of knockout mice
Measurement: association by various assays depending on phenotype

Genes (138):
AADAC ABHD11 ACE2 ADGB AIMP1 ALOX15 ANGPTL3 ANKFY1 ANTKMT AP2S1 APOM B2M BAMBI BPIFB1 BTBD7 CABCOCO1 CALB1 CAMKV CARD11 CD22 CEP83 CHST2 CHUK CLASP1 CLCA1
CLPS CNOT3 COL17A1 COPS7A CRISP2 CSF3R CST6 CXCL12 DIPK2B DISP3 DNAH6 DNASE1 DNASE1L2 DNM2 DRC2 EFNA5 EMC6 EMX1 ENAM ENC1 ERF EVC2 FAM185A FCRLA FJX1
FLT3 FOXN1 FZD5 GARIN1A GJB4 GKN1 GP1BB GPLD1 GPX4 H1-0 IGFLR1 IL20RB ISLR KBTBD11 KCNH8 KCNN4 KIAA0825 KIF13A KIF6 KRT72 KRTAP8-1 LAMTOR1 LINGO2 LPIN2 LSM8
LYPD6 MCTP1 MED1 MFNG MTPAP MVK NACC1 NCOA5 NFAM1 NGDN NNMT NPHP1 NSMCE1 OR1E3 OTOL1 PANX2 PARG PDE11A PDIK1L PHF19 PHIP PHTF1 PLA2G4B PLCB4 PODXL2
PRSS21 PRSS35 PRSS47P PRSS57 PTPN14 PTPRS PYGO2 PYHIN1 RAB32 RAB39B RBM22 RELN RFX6 ROR1 RP9 RRAS2 SETD3 SLC2A5 SLC51B SLIT2 SPARCL1 SPATA46 SYBU TAF8 TDO2
TIPARP TMEM160 TMUB2 TRAPPC2B TULP4 UFSP2 VWA2 WNT11 ZBTB48 ZC2HC1C ZNF226 ZNF705A ZNF804A
